# nail-patella-like renal disease

Organism: Homo sapiens
Source: GenCC gene-disease validity submissions

Genes (1):
- LMX1B (LIM homeobox transcription factor 1 beta): supportive (autosomal dominant, Orphanet) PMID:24042019 PMID:25713721

Identifier: MONDO:0009724
